Organism: Homo sapiens
Source: Probes & Drugs

Targets (5):
- CA7 (carbonic anhydrase 7): biochemical pActivity 8.28
- CA2 (carbonic anhydrase 2): biochemical pActivity 6.4
- CA5A (carbonic anhydrase 5A): biochemical pActivity 8.15
- CA5B (carbonic anhydrase 5B): biochemical pActivity 8.23
- CA1 (carbonic anhydrase 1): biochemical pActivity 6.58

Compound: PD181656
